# Hyperlipoproteinemia type 4

Organism: Homo sapiens
Source: Enrichr library Rare Diseases AutoRIF ARCHS4 Predictions
Set type: genes associated with a disease
Resource: https://amp.pharm.mssm.edu/geneshot/

Genes (200):
TDO2, GBP7, F12, C4BPA, ADH4, SLC22A7, FCGRT, SEC16B, HPD, NAGLU, F9, FMO3, OTC, ARHGEF10L, APOC2, CYP2A6, ANGPTL3, C1RL, PCK1, INHBC, RBP4, C1S, SLC22A1, GYS2, RP4-608O15.3,
ALDH2, PLG, HGD, TNIP1, ABCG8, FGB, HAO1, H6PD, GLYCTK, LAMP1, LRG1, BAAT, AOX1, CYP4A11, CTSZ, SLC2A2, LDHD, ACSM2B, HPX, C5, APOA5, G6PC1, CYP2C8, CEBPB, F11,
SAA4, FURIN, RP5-966M1.6, CFB, APOC1, UGT2B4, HRG, HPN, UROC1, EPHX1, C4A, GLYAT, AGT, TMEM127, C4B, APOC4-APOC2, CYP2E1, IL13RA1, ACOX2, AKR1C4, SERPING1, CYP4A22, SDS, GRN, SLC25A47,
HAO2, ACAA1, SEPHS2, APOH, SELENOP, SLC66A2, C9, C8A, PCK2, ASGR2, RXRA, CYP2C18, APCS, ABCD1, BCL3, GRINA, PROC, CTSA, ANG, MLXIPL, GAA, OGFR, C3, ITIH3, OSGIN1,
FGA, TMEM176A, PRODH2, VTN, SERPINF2, SLCO2B1, C6, C2, ACSL1, PAH, ALB, RBP5, ITIH1, NUCB1, CYP8B1, F7, PLGLB2, APOC3, NR1H4, MGAT4B, MGAT1, PC, ACSM5, POR, CFHR5,
HPR, CYP2C9, OAF, F13B, CTSD, MBL2, SLCO1B1, NINJ1, MAT1A, TMPRSS6, ACSM2A, CFH, ASL, HSD17B6, HGFAC, FTCD, MTND4P20, HP, CYP4F2, ADH1B, CPB2, SDF4, SERPINA1, ADH6, SERPINC1,
CFHR3, UGT1A4, CFHR2, ALDH4A1, BHMT2, TF, ACP2, C3P1, AGXT, PXDC1, ORM1, PON1, ORM2, HNF4A, AADAC, GJB1, CD68, NR1I2, MAOB, CES1, C1QC, TMBIM1, DPYS, KNG1, UGT2B7,
ARG1, UGT2B10, FGL1, MAN2B1, CYP2D6, C8B, ACOT12, ADH1A, ABCB4, SPSB1, F2, AMBP, FGG, SLC28A1, AFM, MST1, SERPIND1, CYP27A1, SERPINA4, TOM1, SLC38A3, TMT1A, ITIH4, A1CF, AGXT2
